Relations of Homo sapiens KRTAP10-8 in curated interaction databases, through Pathway Commons

KRTAP10-8 interacts with ACY3 (IntAct/BioGRID) [PMID 25416956, 31515488]; ADAM12 (IntAct/BioGRID) [PMID 32296183]; ADAMTS1 (IntAct/BioGRID) [PMID 32296183]; ADAMTSL3 (IntAct/BioGRID) [PMID 25416956, 32296183]; ADAMTSL4 (IntAct/BioGRID) [PMID 25416956, 32296183]; AEBP2 (IntAct/BioGRID) [PMID 32296183]; AEN (IntAct/BioGRID) [PMID 25416956]; AK3 (IntAct/BioGRID) [PMID 32296183]; ALDH3B1 (IntAct/BioGRID) [PMID 25416956, 32296183]; ALPI (IntAct/BioGRID) [PMID 25416956]; ALPP (IntAct/BioGRID) [PMID 32296183]; AMMECR1 (IntAct/BioGRID) [PMID 26871637]; ANKS1A (BioGRID) [PMID 32296183]; AP1M1 (IntAct/BioGRID) [PMID 32296183]; APOL6 (IntAct/BioGRID) [PMID 25416956, 32296183]; AQP1 (IntAct/BioGRID) [PMID 32296183]; AREG (IntAct/BioGRID) [PMID 32296183]; ARID5A (IntAct/BioGRID) [PMID 32296183]; ASPSCR1 (IntAct/BioGRID) [PMID 25416956]; ATG9A (IntAct/BioGRID) [PMID 25416956, 32296183]; ATP5F1D (IntAct/BioGRID) [PMID 32296183]; AVPI1 (IntAct/BioGRID) [PMID 32296183]; AXIN2 (IntAct/BioGRID) [PMID 32296183]; BAHD1 (IntAct/BioGRID) [PMID 32296183]; BCL6B (IntAct/BioGRID) [PMID 32296183].
KRTAP10-8 interacts with BEX2 (IntAct/BioGRID) [PMID 25416956, 32296183]; BMP7 (IntAct/BioGRID) [PMID 25416956, 32296183]; BRME1 (IntAct/BioGRID) [PMID 32296183]; C10orf62 (IntAct/BioGRID) [PMID 32296183]; C11orf87 (IntAct/BioGRID) [PMID 25416956, 32296183]; C17orf50 (IntAct/BioGRID) [PMID 32296183]; C19orf25 (IntAct/BioGRID) [PMID 32296183]; C22orf39 (IntAct/BioGRID) [PMID 32296183]; C2orf68 (IntAct/BioGRID) [PMID 32296183]; C3 (IntAct/BioGRID) [PMID 32296183]; CAMK1G (IntAct/BioGRID) [PMID 32296183]; CARD10 (IntAct/BioGRID) [PMID 32296183]; CARHSP1 (IntAct/BioGRID) [PMID 25416956, 32296183]; CATSPER1 (IntAct/BioGRID) [PMID 25416956, 32296183]; CCDC26 (BioGRID) [PMID 25416956]; CCNJL (IntAct/BioGRID) [PMID 25416956, 29892012]; CHIC2 (IntAct/BioGRID) [PMID 25416956, 32296183]; CHRD (IntAct/BioGRID) [PMID 25416956, 32296183]; CHRNG (IntAct/BioGRID) [PMID 25416956, 25910212, 29892012, 32296183]; CLK4 (IntAct/BioGRID) [PMID 25416956]; CNNM3 (IntAct/BioGRID) [PMID 25416956, 32296183]; COL8A1 (IntAct/BioGRID) [PMID 25416956, 32296183]; COX17 (IntAct/BioGRID) [PMID 32296183]; CRCT1 (IntAct/BioGRID) [PMID 25416956, 32296183]; CREB5 (IntAct/BioGRID) [PMID 25416956, 32296183].
KRTAP10-8 interacts with CRH (IntAct/BioGRID) [PMID 32296183]; CRY2 (IntAct/BioGRID) [PMID 32296183]; CSF1 (IntAct/BioGRID) [PMID 32296183]; CTRC (IntAct/BioGRID) [PMID 32296183]; CYP2S1 (IntAct/BioGRID) [PMID 32296183]; CYSRT1 (IntAct/BioGRID) [PMID 32296183]; DAAM2 (BioGRID) [PMID 25416956]; DCX (IntAct/BioGRID) [PMID 25416956]; DDX43 (IntAct/BioGRID) [PMID 32296183]; DDX55 (IntAct/BioGRID) [PMID 25416956]; DDX6 (IntAct/BioGRID) [PMID 25416956, 32296183]; DERL2 (IntAct/BioGRID) [PMID 25416956]; DHRS1 (IntAct/BioGRID) [PMID 25416956, 32296183]; DHX57 (IntAct/BioGRID) [PMID 25416956, 32296183]; DMRT3 (IntAct/BioGRID) [PMID 25416956, 32296183]; DOCK2 (IntAct/BioGRID) [PMID 25416956, 32296183]; ECE1 (IntAct/BioGRID) [PMID 32296183]; EFEMP2 (IntAct/BioGRID) [PMID 32296183]; EIF4E2 (IntAct/BioGRID) [PMID 25416956]; ENKD1 (IntAct/BioGRID) [PMID 32296183]; EPDR1 (IntAct/BioGRID) [PMID 32296183]; ETV6 (BioGRID) [PMID 32296183]; FADS6 (IntAct/BioGRID) [PMID 32296183]; FAH (IntAct/BioGRID) [PMID 25416956]; FAM110A (IntAct/BioGRID) [PMID 32296183].
KRTAP10-8 interacts with FAM161A (IntAct/BioGRID) [PMID 32296183]; FAM221B (IntAct/BioGRID) [PMID 32296183]; FAM27E3 (IntAct/BioGRID) [PMID 25416956]; FAM74A4 (IntAct/BioGRID) [PMID 25416956]; FAM74A6 (IntAct) [PMID 25416956]; FAM76B (IntAct/BioGRID) [PMID 25416956, 32296183]; FAM90A1 (IntAct/BioGRID) [PMID 32296183]; FARS2 (IntAct/BioGRID) [PMID 32296183]; FBXO34 (IntAct/BioGRID) [PMID 32296183]; FBXW5 (IntAct/BioGRID) [PMID 25416956, 32296183]; FEZF1 (IntAct/BioGRID) [PMID 32296183]; FOXB1 (IntAct/BioGRID) [PMID 25416956]; FOXP1 (BioGRID) [PMID 32296183]; FRS3 (IntAct/BioGRID) [PMID 32296183]; FTHL17 (IntAct/BioGRID) [PMID 32296183]; FZD10 (IntAct/BioGRID) [PMID 32296183]; GARIN6 (IntAct/BioGRID) [PMID 32296183]; GEM (IntAct/BioGRID) [PMID 32296183]; GFOD1 (IntAct/BioGRID) [PMID 25416956]; GLIDR (BioGRID) [PMID 25416956]; GLP1R (IntAct/BioGRID) [PMID 25416956]; GLRX3 (IntAct/BioGRID) [PMID 25416956, 32296183]; GLYAT (IntAct/BioGRID) [PMID 25416956]; GNAI2 (IntAct/BioGRID) [PMID 25416956]; GNE (IntAct/BioGRID) [PMID 25416956, 32296183].
KRTAP10-8 interacts with GOLGA8DP (IntAct) [PMID 25416956]; GOLGA8EP (BioGRID) [PMID 25416956]; GPANK1 (IntAct/BioGRID) [PMID 32296183]; GPHB5 (IntAct/BioGRID) [PMID 32296183]; GPRIN2 (BioGRID) [PMID 32296183]; GRN (IntAct/BioGRID) [PMID 32296183]; GUCD1 (IntAct/BioGRID) [PMID 32296183]; HAPLN2 (IntAct/BioGRID) [PMID 32296183]; HCK (IntAct/BioGRID) [PMID 32296183]; HHEX (IntAct/BioGRID) [PMID 25416956, 32296183]; HOXA1 (IntAct/BioGRID) [PMID 25416956, 32296183]; HOXB5 (IntAct/BioGRID) [PMID 32296183]; HOXB9 (IntAct/BioGRID) [PMID 32296183]; HOXC8 (IntAct/BioGRID) [PMID 32296183]; HPCAL1 (IntAct/BioGRID) [PMID 25416956, 32296183]; HS6ST1 (IntAct/BioGRID) [PMID 32296183]; HSD3B7 (IntAct/BioGRID) [PMID 25416956, 32296183]; HSPA12B (IntAct/BioGRID) [PMID 32296183]; HSPD1 (IntAct/BioGRID) [PMID 25416956]; ICAM1 (IntAct/BioGRID) [PMID 32296183]; IGFBP6 (IntAct/BioGRID) [PMID 32296183]; IGSF8 (IntAct/BioGRID) [PMID 25416956, 32296183]; IL10 (IntAct/BioGRID) [PMID 32296183]; IL16 (IntAct/BioGRID) [PMID 32296183]; IL2RG (IntAct/BioGRID) [PMID 32296183].
KRTAP10-8 interacts with INO80B (IntAct/BioGRID) [PMID 32296183]; INTS5 (IntAct/BioGRID) [PMID 32296183]; IP6K3 (IntAct/BioGRID) [PMID 32296183]; ITGB2 (IntAct/BioGRID) [PMID 32296183]; ITGB4 (IntAct/BioGRID) [PMID 32296183]; ITGB5 (IntAct/BioGRID) [PMID 25416956, 32296183]; JOSD1 (IntAct/BioGRID) [PMID 25416956, 32296183]; JPH3 (IntAct/BioGRID) [PMID 32296183]; KLHL38 (IntAct/BioGRID) [PMID 25416956, 32296183]; KLK8 (IntAct/BioGRID) [PMID 32296183]; KPRP (IntAct/BioGRID) [PMID 32296183]; KRT20 (IntAct/BioGRID) [PMID 25416956, 32296183]; KRT83 (IntAct/BioGRID) [PMID 25416956]; KRTAP1-1 (IntAct/BioGRID) [PMID 32296183]; KRTAP1-3 (IntAct/BioGRID) [PMID 32296183]; KRTAP10-1 (BioGRID) [PMID 32296183]; KRTAP10-10 (IntAct/BioGRID) [PMID 32296183]; KRTAP10-11 (IntAct/BioGRID) [PMID 32296183]; KRTAP10-3 (BioGRID) [PMID 25416956]; KRTAP10-5 (IntAct/BioGRID) [PMID 32296183]; KRTAP10-7 (IntAct/BioGRID) [PMID 25416956, 32296183]; KRTAP10-9 (IntAct/BioGRID) [PMID 25416956, 32296183]; KRTAP11-1 (IntAct/BioGRID) [PMID 32296183]; KRTAP12-1 (IntAct/BioGRID) [PMID 25416956, 32296183]; KRTAP12-2 (IntAct/BioGRID) [PMID 25416956].
KRTAP10-8 interacts with KRTAP12-3 (IntAct/BioGRID) [PMID 32296183]; KRTAP15-1 (IntAct/BioGRID) [PMID 32296183]; KRTAP17-1 (IntAct/BioGRID) [PMID 32296183]; KRTAP19-7 (IntAct/BioGRID) [PMID 32296183]; KRTAP3-1 (IntAct/BioGRID) [PMID 32296183]; KRTAP3-2 (IntAct/BioGRID) [PMID 32296183]; KRTAP4-11 (IntAct/BioGRID) [PMID 25416956, 32296183]; KRTAP4-12 (IntAct/BioGRID) [PMID 25416956, 32296183]; KRTAP4-2 (IntAct/BioGRID) [PMID 25416956, 32296183]; KRTAP4-4 (IntAct/BioGRID) [PMID 32296183]; KRTAP4-5 (IntAct/BioGRID) [PMID 32296183]; KRTAP4-7 (IntAct/BioGRID) [PMID 25416956]; KRTAP5-11 (IntAct/BioGRID) [PMID 32296183]; KRTAP5-2 (IntAct/BioGRID) [PMID 32296183]; KRTAP5-3 (IntAct/BioGRID) [PMID 32296183]; KRTAP5-4 (IntAct/BioGRID) [PMID 32296183]; KRTAP5-6 (IntAct/BioGRID) [PMID 25416956, 32296183]; KRTAP5-9 (IntAct/BioGRID) [PMID 25416956, 32296183]; KRTAP9-2 (IntAct/BioGRID) [PMID 25416956, 32296183]; KRTAP9-3 (IntAct/BioGRID) [PMID 32296183]; KRTAP9-4 (IntAct/BioGRID) [PMID 25416956]; KRTAP9-8 (IntAct/BioGRID) [PMID 32296183]; LAGE3 (IntAct/BioGRID) [PMID 32296183]; LASP1 (IntAct/BioGRID) [PMID 32296183]; LCE1A (IntAct/BioGRID) [PMID 32296183].
KRTAP10-8 interacts with LCE1B (IntAct/BioGRID) [PMID 25416956, 29892012, 32296183]; LCE1C (IntAct/BioGRID) [PMID 32296183]; LCE1D (IntAct/BioGRID) [PMID 32296183]; LCE1E (IntAct/BioGRID) [PMID 32296183]; LCE1F (IntAct/BioGRID) [PMID 32296183]; LCE2A (IntAct/BioGRID) [PMID 25416956, 32296183]; LCE2B (IntAct/BioGRID) [PMID 32296183]; LCE2C (IntAct/BioGRID) [PMID 32296183]; LCE2D (IntAct/BioGRID) [PMID 25416956, 32296183]; LCE3A (IntAct/BioGRID) [PMID 32296183]; LCE3B (IntAct/BioGRID) [PMID 32296183]; LCE3C (IntAct/BioGRID) [PMID 25416956, 32296183]; LCE3D (IntAct/BioGRID) [PMID 32296183]; LCE3E (IntAct/BioGRID) [PMID 25416956, 32296183]; LCE4A (IntAct/BioGRID) [PMID 25416956, 32296183]; LCE5A (IntAct/BioGRID) [PMID 32296183]; LELP1 (IntAct/BioGRID) [PMID 32296183]; LENG1 (IntAct/BioGRID) [PMID 32296183]; LMF2 (IntAct/BioGRID) [PMID 32296183]; LNX1 (IntAct/BioGRID) [PMID 32296183]; LRCH4 (IntAct/BioGRID) [PMID 25416956]; LRFN4 (IntAct/BioGRID) [PMID 32296183]; LUZP4 (IntAct/BioGRID) [PMID 25416956]; LYVE1 (IntAct/BioGRID) [PMID 25416956]; MACROH2A1 (IntAct/BioGRID) [PMID 32296183].
KRTAP10-8 interacts with MAPKBP1 (IntAct/BioGRID) [PMID 25416956, 32296183]; MATN3 (IntAct/BioGRID) [PMID 25416956]; MEIS2 (IntAct/BioGRID) [PMID 32296183]; MELTF (IntAct/BioGRID) [PMID 32296183]; MEOX2 (IntAct/BioGRID) [PMID 25416956, 32296183]; MLLT6 (IntAct/BioGRID) [PMID 25416956]; MOBP (IntAct/BioGRID) [PMID 26871637]; MOCS3 (BioGRID) [PMID 25416956]; MTA1 (IntAct/BioGRID) [PMID 25416956]; MUL1 (IntAct/BioGRID) [PMID 32296183]; MXI1 (IntAct/BioGRID) [PMID 25416956, 32296183]; MYPOP (IntAct/BioGRID) [PMID 32296183]; NAB2 (IntAct/BioGRID) [PMID 25416956]; NAXD (IntAct/BioGRID) [PMID 25416956, 32296183]; NBPF19 (BioGRID) [PMID 32296183]; NECTIN2 (IntAct/BioGRID) [PMID 32296183]; NECTIN3 (IntAct/BioGRID) [PMID 25416956, 32296183]; NEK6 (IntAct/BioGRID) [PMID 32296183]; NKD1 (IntAct/BioGRID) [PMID 32296183]; NOTCH2NLA (IntAct/BioGRID) [PMID 25416956, 32296183]; NOTCH2NLC (IntAct) [PMID 32296183]; NPDC1 (IntAct/BioGRID) [PMID 32296183]; NR1D2 (IntAct/BioGRID) [PMID 32296183]; NR4A3 (IntAct/BioGRID) [PMID 32296183]; NTN4 (IntAct/BioGRID) [PMID 32296183].
KRTAP10-8 interacts with NUFIP2 (IntAct/BioGRID) [PMID 25416956, 32296183]; OLIG3 (IntAct/BioGRID) [PMID 32296183]; OPCML (IntAct/BioGRID) [PMID 32296183]; OTX1 (IntAct/BioGRID) [PMID 25416956, 32296183]; P2RX7 (IntAct/BioGRID) [PMID 25416956]; P2RY6 (IntAct/BioGRID) [PMID 32296183]; PAX5 (IntAct/BioGRID) [PMID 32296183]; PCED1A (IntAct/BioGRID) [PMID 25416956]; PCSK5 (IntAct/BioGRID) [PMID 25416956, 32296183]; PDE9A (IntAct/BioGRID) [PMID 25416956, 32296183]; PDIA4 (IntAct/BioGRID) [PMID 32296183]; PGAP6 (IntAct/BioGRID) [PMID 32296183]; PGLS (BioGRID) [PMID 25416956]; PHLDA1 (BioGRID) [PMID 32296183]; PIGS (IntAct/BioGRID) [PMID 25416956]; PIN1 (IntAct/BioGRID) [PMID 32296183]; PKD2 (IntAct/BioGRID) [PMID 25416956]; PLSCR4 (IntAct/BioGRID) [PMID 32296183]; POM121L8P (BioGRID) [PMID 25416956]; POU1F1 (IntAct/BioGRID) [PMID 32296183]; POU4F2 (IntAct/BioGRID) [PMID 32296183]; PRKAB2 (IntAct/BioGRID) [PMID 25416956, 32296183]; PRPF31 (IntAct/BioGRID) [PMID 25416956, 25910212, 32296183]; PRR13 (IntAct/BioGRID) [PMID 25416956, 32296183]; PRR19 (IntAct/BioGRID) [PMID 32296183].
KRTAP10-8 interacts with PTGER3 (IntAct/BioGRID) [PMID 25416956]; PTK7 (IntAct/BioGRID) [PMID 32296183]; PTPMT1 (IntAct/BioGRID) [PMID 25416956, 32296183]; PTPRH (IntAct/BioGRID) [PMID 25416956]; PVR (IntAct/BioGRID) [PMID 25416956, 32296183]; QPRT (IntAct/BioGRID) [PMID 25416956, 32296183]; R3HDM2 (IntAct/BioGRID) [PMID 25416956, 32296183]; RAB19 (IntAct/BioGRID) [PMID 32296183]; RAB3A (IntAct/BioGRID) [PMID 32296183]; RALGDS (IntAct/BioGRID) [PMID 32296183]; RANBP3 (BioGRID) [PMID 25416956, 32296183]; RASD1 (IntAct/BioGRID) [PMID 32296183]; RECK (BioGRID) [PMID 32296183]; RGL2 (IntAct/BioGRID) [PMID 32296183]; RHBDL1 (IntAct/BioGRID) [PMID 32296183]; RHNO1 (IntAct/BioGRID) [PMID 32296183]; RNF38 (IntAct/BioGRID) [PMID 32296183]; RNF8 (IntAct/BioGRID) [PMID 32296183]; RPS19BP1 (IntAct/BioGRID) [PMID 32296183]; RPS28 (IntAct/BioGRID) [PMID 25416956]; RTN4RL1 (IntAct/BioGRID) [PMID 25416956]; SCARF1 (IntAct/BioGRID) [PMID 32296183]; SCNM1 (IntAct/BioGRID) [PMID 25416956, 32296183]; SDC3 (BioGRID) [PMID 25416956]; SEMA3B (IntAct/BioGRID) [PMID 32296183].
KRTAP10-8 interacts with SH3GLB2 (IntAct/BioGRID) [PMID 32296183]; SHFL (IntAct/BioGRID) [PMID 25416956, 32296183]; SLC13A5 (IntAct/BioGRID) [PMID 32296183]; SLC22A23 (IntAct/BioGRID) [PMID 25416956]; SLC23A1 (IntAct/BioGRID) [PMID 25416956, 29892012, 32296183]; SLC25A10 (IntAct/BioGRID) [PMID 25416956]; SLC25A31 (IntAct/BioGRID) [PMID 32296183]; SLC25A42 (IntAct/BioGRID) [PMID 32296183]; SLC6A20 (IntAct/BioGRID) [PMID 25416956, 32296183]; SLIT1 (IntAct/BioGRID) [PMID 32296183]; SMARCE1 (IntAct/BioGRID) [PMID 32296183]; SMCP (IntAct/BioGRID) [PMID 25416956, 32296183]; SMG9 (IntAct/BioGRID) [PMID 32296183]; SMOC1 (IntAct/BioGRID) [PMID 25416956]; SPACA9 (IntAct/BioGRID) [PMID 25416956]; SPAG8 (IntAct/BioGRID) [PMID 32296183]; SPATA24 (IntAct/BioGRID) [PMID 32296183]; SPATA3 (BioGRID) [PMID 25416956, 32296183]; SPRY1 (IntAct/BioGRID) [PMID 25416956, 32296183]; SPRY2 (IntAct/BioGRID) [PMID 25416956]; SSC4D (BioGRID) [PMID 32296183]; STK16 (IntAct/BioGRID) [PMID 25416956, 32296183]; SUSD2 (IntAct/BioGRID) [PMID 32296183]; SUSD6 (IntAct/BioGRID) [PMID 25416956, 32296183]; SUV39H1 (IntAct/BioGRID) [PMID 32296183].
KRTAP10-8 interacts with TACSTD2 (IntAct/BioGRID) [PMID 32296183]; TAPBPL (IntAct/BioGRID) [PMID 32296183]; TBC1D16 (BioGRID) [PMID 25416956]; TBC1D23 (IntAct/BioGRID) [PMID 25416956]; TCAF1 (IntAct/BioGRID) [PMID 32296183]; TCEA2 (IntAct/BioGRID) [PMID 32296183]; TCEANC (IntAct/BioGRID) [PMID 32296183]; TFAP2D (IntAct/BioGRID) [PMID 32296183]; TGFB1 (IntAct/BioGRID) [PMID 32296183]; THAP10 (IntAct/BioGRID) [PMID 25416956]; THAP7 (IntAct/BioGRID) [PMID 25416956, 32296183]; TIE1 (IntAct/BioGRID) [PMID 32296183]; TLE5 (IntAct/BioGRID) [PMID 25416956, 32296183]; TMEM140 (IntAct/BioGRID) [PMID 32296183]; TMEM150A (IntAct/BioGRID) [PMID 25416956]; TMIE (BioGRID) [PMID 32296183]; TNIP3 (IntAct/BioGRID) [PMID 25416956]; TNP2 (IntAct/BioGRID) [PMID 25416956, 32296183]; TNPO3 (IntAct/BioGRID) [PMID 32296183]; TNS2 (IntAct/BioGRID) [PMID 25416956]; TRIM41 (IntAct/BioGRID) [PMID 32296183]; TRIM42 (IntAct/BioGRID) [PMID 32296183]; TRPV6 (BioGRID) [PMID 25416956]; TSPAN4 (IntAct/BioGRID) [PMID 32296183]; TTC23 (IntAct/BioGRID) [PMID 32296183].
KRTAP10-8 interacts with TXNDC5 (BioGRID) [PMID 25416956]; TYMSOS (IntAct/BioGRID) [PMID 25416956]; TYRO3 (IntAct/BioGRID) [PMID 25416956]; UBL5 (IntAct/BioGRID) [PMID 32296183]; UTP23 (IntAct/BioGRID) [PMID 25416956, 32296183]; UXT (IntAct/BioGRID) [PMID 25416956, 32296183]; VASN (IntAct/BioGRID) [PMID 32296183]; VENTX (IntAct/BioGRID) [PMID 32296183]; VEZF1 (IntAct/BioGRID) [PMID 32296183]; VGLL3 (IntAct/BioGRID) [PMID 32296183]; VPS11 (IntAct/BioGRID) [PMID 25416956, 32296183]; VWC2 (IntAct/BioGRID) [PMID 32296183]; VWC2L (IntAct/BioGRID) [PMID 32296183]; WIF1 (IntAct/BioGRID) [PMID 25416956, 32296183]; WNT11 (IntAct/BioGRID) [PMID 32296183]; WT1 (IntAct/BioGRID) [PMID 25416956, 31515488]; WT1-AS (IntAct/BioGRID) [PMID 25416956]; YIPF3 (IntAct/BioGRID) [PMID 25416956]; YY1 (IntAct/BioGRID) [PMID 32296183]; ZBTB24 (IntAct/BioGRID) [PMID 25416956, 32296183]; ZBTB25 (IntAct/BioGRID) [PMID 32296183]; ZDHHC1 (IntAct/BioGRID) [PMID 32296183]; ZFYVE21 (IntAct/BioGRID) [PMID 25416956]; ZIC1 (IntAct/BioGRID) [PMID 32296183]; ZNF101 (IntAct/BioGRID) [PMID 32296183].
KRTAP10-8 interacts with ZNF107 (IntAct/BioGRID) [PMID 32296183]; ZNF121 (IntAct/BioGRID) [PMID 32296183]; ZNF124 (IntAct/BioGRID) [PMID 25416956, 32296183]; ZNF138 (IntAct/BioGRID) [PMID 25416956, 32296183]; ZNF165 (IntAct/BioGRID) [PMID 32296183]; ZNF20 (IntAct/BioGRID) [PMID 25416956, 32296183]; ZNF23 (IntAct/BioGRID) [PMID 32296183]; ZNF250 (IntAct/BioGRID) [PMID 32296183]; ZNF264 (IntAct/BioGRID) [PMID 32296183]; ZNF266 (IntAct/BioGRID) [PMID 32296183]; ZNF319 (IntAct/BioGRID) [PMID 32296183]; ZNF32 (IntAct/BioGRID) [PMID 25416956]; ZNF330 (IntAct/BioGRID) [PMID 32296183]; ZNF408 (IntAct/BioGRID) [PMID 32296183]; ZNF414 (IntAct/BioGRID) [PMID 32296183]; ZNF417 (IntAct/BioGRID) [PMID 25416956, 32296183]; ZNF439 (IntAct/BioGRID) [PMID 25416956, 32296183]; ZNF440 (IntAct/BioGRID) [PMID 32296183]; ZNF444 (IntAct/BioGRID) [PMID 32296183]; ZNF473 (IntAct/BioGRID) [PMID 25416956, 32296183]; ZNF490 (IntAct/BioGRID) [PMID 32296183]; ZNF491 (IntAct/BioGRID) [PMID 32296183]; ZNF497 (IntAct/BioGRID) [PMID 32296183]; ZNF521 (BioGRID) [PMID 32296183]; ZNF524 (IntAct/BioGRID) [PMID 32296183].
KRTAP10-8 interacts with ZNF559 (IntAct/BioGRID) [PMID 32296183]; ZNF572 (IntAct/BioGRID) [PMID 25416956, 32296183]; ZNF575 (IntAct/BioGRID) [PMID 32296183]; ZNF578 (IntAct/BioGRID) [PMID 25416956, 32296183]; ZNF580 (IntAct/BioGRID) [PMID 32296183]; ZNF581 (IntAct/BioGRID) [PMID 32296183]; ZNF587 (IntAct/BioGRID) [PMID 25416956, 32296183]; ZNF625 (IntAct/BioGRID) [PMID 32296183]; ZNF648 (IntAct/BioGRID) [PMID 32296183]; ZNF669 (IntAct/BioGRID) [PMID 32296183]; ZNF696 (IntAct/BioGRID) [PMID 32296183]; ZNF697 (BioGRID) [PMID 25416956]; ZNF775 (IntAct/BioGRID) [PMID 32296183]; ZNF786 (IntAct/BioGRID) [PMID 32296183]; ZNF79 (IntAct/BioGRID) [PMID 32296183]; ZNF792 (IntAct/BioGRID) [PMID 32296183]; ZNF837 (IntAct/BioGRID) [PMID 32296183]; ZSCAN12 (IntAct/BioGRID) [PMID 32296183]; ZSCAN21 (IntAct/BioGRID) [PMID 25416956, 32296183].